# neural crest cell migration

Organism: Canis lupus familiaris
Source: Gene Ontology annotations
Aspect: biological process
Evidence codes: IBA biological aspect of ancestor; IEA electronic annotation

The characteristic movement of cells from the dorsal ridge of the neural tube to a variety of locations in a vertebrate embryo.

Genes annotated directly: involved in, IEA (25):
ERBB4, FN1, GFAP, HTR2B, NRP1, PHACTR4, SEMA3A, SEMA3B, SEMA3E, SEMA3F, SEMA3G, SEMA4A, SEMA4B, SEMA4C, SEMA4D, SEMA4F, SEMA4G, SEMA5A, SEMA5B, SEMA6A, SEMA6B, SEMA6C, SEMA6D, SEMA7A, SOX8

Genes annotated directly: involved in, IBA; IEA (5):
- CORO1C (coronin 1C)
- LOC479761 (monocyte to macrophage differentiation factor 2)
- SEMA3C (semaphorin 3C)
- SEMA3D (semaphorin 3D)
- SOX10 (SRY-box transcription factor 10)

Further genes annotated to more specific terms (4):
EDN1 EDNRA LOC609612 NRP2

Identifier: GO:0001755
Parent terms: is a mesenchymal cell migration; part of neural crest cell development
Child terms with annotated genes: neural crest cell migration involved in heart formation (1); cardiac neural crest cell migration involved in outflow tract morphogenesis (3); trunk neural crest cell migration (2); neural crest cell migration involved in autonomic nervous system development (4)
